Signature: ovarian epithelial carcinoma
Species: Homo sapiens
Database: PTMsigDB
Category: disease-associated sites curated by PhosphoSitePlus

Proteins with sites that go up (7):
- EIF4EBP1 (eukaryotic translation initiation factor 4E binding protein 1): T46 up; T37 up; PMID 21276607
- MTOR (mechanistic target of rapamycin kinase): S2448 up; PMID 21276607
- PRKAA1 (protein kinase AMP-activated catalytic subunit alpha 1): T183 up; PMID 26068970
- PTK2 (protein tyrosine kinase 2): Y397 up; PMID 24655477
- RPS6KB1 (ribosomal protein S6 kinase B1): T412 up; PMID 21276607
- STK11 (serine/threonine kinase 11): S428 up; PMID 26068970
- TP53 (tumor protein p53): K381-ub up; K382-ub up; K386-ub up
